Hemorrhagic ovarian cyst
Homo sapiens, Human Phenotype Ontology gene annotations

An abdominal mass formed by bleeding into a follicular ovarian cyst or corpus luteum cyst.

Identifier: HP:0012886
Parent terms: is a Ovarian cyst

Genes with this phenotype in their diseases (2):
- FSHR (follicle stimulating hormone receptor): Ovarian hyperstimulation syndrome (ORPHA:64739, frequent)
- PRLR (prolactin receptor): Familial hyperprolactinemia (ORPHA:397685, frequent)
